NR1H4 (nuclear receptor subfamily 1 group H member 4)
Homo sapiens, ChEA3 tissue library, liver

Content: genes co-expressed with the factor in samples of this tissue

Co-expressed genes (300):
C8A, CD302, CPB2, CDO1, C4BPB, SLC25A13, C8B, SLCO1B1, ANGPTL3, PAH, AGXT2, KMO, SLC38A4, ENPEP, GLYATL1, SLC41A2, MASP1, NADK2, GC, ETFDH, BCKDHB, MTARC2, PCTP, RUNDC3B, DECR1,
GCKR, CFH, F9, PBLD, PON1, TAPT1, F13B, AGMO, CYP2J2, CBR4, CYP4V2, PON3, FAM149A, HSD11B1, HAO1, ALDH8A1, MMUT, MCCC2, CCDC198, HAO2, EVA1A, ADH6, A1CF, SUCLG2, KLKB1,
SLC9B2, ACADM, SEPSECS, BHMT2, AADAC, SLC2A2, CFHR2, GYS2, MBL2, ACMSD, C6, SHMT1, CTSO, CAT, TTPA, EPHX2, CRYZ, SERPINA6, EHHADH, CYP2C9, AZGP1, ARG1, C4BPA, COLEC10, CYP4F3,
SERPINC1, HSD17B4, ABCA8, N4BP2L1, PNPO, ADH1B, DMGDH, PCCA, TMT1A, SLC22A3, TMEM220, SLC46A3, C1S, APOF, SCP2, IQGAP2, SLC35D1, KNG1, UGP2, SLC27A2, CPN2, HSD17B6, ACOT12, DHTKD1, CFHR3,
SLC17A2, XDH, TMEM176B, ALDH5A1, HNMT, ITIH1, RAPGEF4, ASGR1, FMO4, CCL16, CYP39A1, PANK1, C9, GRAMD1C, SLCO1B3, TDO2, APOH, SEC62, DPYS, ACADL, F11, MAT1A, SMIM14, ZNF385B, ABCA5,
FMO3, RIDA, WWP1, TRPM8, MAOB, NUDT12, GBA3, GAS2, CFI, CPN1, SPRYD4, WDR72, MMAA, SLC17A1, ACSM2B, CFHR1, NUGGC, TOM1L1, EPB41L4B, SLC17A3, IGF1, HSDL2, SALL1, GLT1D1, GHR,
OTC, ADHFE1, TTC38, GATM, PIPOX, NDRG2, SERPINA11, AFM, SAR1B, AIG1, DMRTA1, FOLH1, ADH1A, BAAT, CLYBL, PLA2G12B, ABAT, TPMT, FAM8A1, PAIP2B, BLNK, CP, ACAT1, ST3GAL6, SLC25A20,
SCML1, C1R, GLYAT, ABCG8, PI4K2B, AR, APCS, CIDEB, ST6GAL1, ACSM2A, PUS10, NAT2, ACADSB, ABHD6, GBP7, CLPX, ERLIN1, CFHR4, ABCC9, ALDH6A1, GLS2, PDSS2, SERPING1, RDH16, SULT2A1,
C1RL, ABCA6, TTC39C, KLHL2, CFHR5, ALDH9A1, PLSCR4, HMGCS2, ALDH2, SERPINA10, NDFIP1, THPO, HOGA1, CYP2C8, FAH, CYP4F2, FYB2, LECT2, ACOX1, SGK2, ALDOB, GGCX, ORM2, ACSL1, ADH1C,
CFB, TRIM55, KCND3, UPB1, ABCG5, NFIA, SLC28A1, THNSL1, LRRC2, AQP9, CCDC38, MPC1, L3MBTL4, BCHE, IFNAR1, ISOC1, PRRG4, ETNPPL, TUBE1, ENTPD5, ALB, ZNF684, CYP8B1, DIO1, SEPHS2,
ACBD5, HIBCH, DBT, ACAD11, ACSM3, ALDH4A1, APOL6, LARP1B, PHYH, CD14, HIBADH, FCN3, SLC6A12, NIT2, MTCH2, DEPDC7, AGTR1, MCCC1, SLC25A16, CREBL2, PGM1, ACO1, SERPIND1, SLC47A1, C2,
SLC13A5, LPAL2, HOOK1, AK3, HSD17B13, HNF4G, GDF2, SLC6A1, HHEX, FH, CYP4A11, CYB5A, OGDHL, MYO1B, AGMAT, SLC31A1, ADH4, INHBC, ACVR1C, FAM20A, GPD1, ITIH4, TCEA3, RNF130, CNGA1
